# Chronic dermatitis due to solar radiation

Organism: Homo sapiens
Source: Enrichr library PheWeb 2019
Set type: genes mapped to variants associated with a trait
Resource: http://pheweb.sph.umich.edu/

Genes (23):
- ABRA (actin binding Rho activating protein)
- ADGRA3 (adhesion G protein-coupled receptor A3)
- FAT4 (FAT atypical cadherin 4)
- GJA1 (gap junction protein alpha 1)
- GRM7 (glutamate metabotropic receptor 7)
- IL26 (interleukin 26)
- KSR2 (kinase suppressor of ras 2)
- LINGO1 (leucine rich repeat and Ig domain containing 1)
- MPHOSPH6 (M-phase phosphoprotein 6)
- NBAS (NBAS subunit of NRZ tethering complex)
- NEGR1 (neuronal growth regulator 1)
- PCSK2 (proprotein convertase subtilisin/kexin type 2)
- PHF14 (PHD finger protein 14)
- PRSS55 (serine protease 55)
- RBFOX1 (RNA binding fox-1 homolog 1)
- RELL1 (RELT like 1)
- SLC7A11 (solute carrier family 7 member 11)
- SNCA (synuclein alpha)
- SPACA7 (sperm acrosome associated 7)
- TAFA4 (TAFA chemokine like family member 4)
- TSHZ3 (teashirt zinc finger homeobox 3)
- ZBTB10 (zinc finger and BTB domain containing 10)
- ZNF83 (zinc finger protein 83)
